# LINC01311

Organism: Homo sapiens
Source: Enrichr library lncHUB lncRNA Co-Expression
Set type: genes whose expression correlates most with the named gene across public RNA-seq samples
Resource: https://amp.pharm.mssm.edu/lnchub/

Genes (100):
SPOUT1, C19orf73, RPL36A, FAU, INTS11, NDUFAF8, MZT2A, RPUSD1, METTL26, CDK3, PNKP, TRIR, DPH7, NOSIP, YDJC, PAM16, DXO, NHP2, TRMU, TOP3B, NT5C, LSMEM2, REX1BD, ADCK5, C1orf35,
ATG4B, TIMM13, ZNF692, EXOSC4, NAA10, ZNF205, PFDN6, RPSA, TRMT61A, RPL35, TRABD, RPL36, MRPS26, NAT9, QTRT1, CHTF18, RAD9A, MTG1, GLI4, TELO2, DPM3, ZFTRAF1, RPL29, LENG1, DUS1L,
PSMG3, BRICD5, CLASRP, KLHDC4, TRIM39-RPP21, MRPL23, KLHL17, MRPL55, OXLD1, PPP1R35, LBHD1, PABPN1, ESS2, CNBD2, CCDC12, RPL18, RHOT2, NSUN5, SNRPA, TRMT1, SURF2, NR2C2AP, E4F1, ZNHIT2, GADD45GIP1,
PUS1, RPP21, CDPF1, NOL12, ROMO1, SIRT6, PPAN-P2RY11, LSM7, WASHC1, TRMT2A, CCDC124, UQCC3, SCAND1, CTU2, BCS1L, PMFBP1, ENDOG, SAC3D1, P2RY11, ATP5F1D, C1orf159, PAXX, SSNA1, ELOB, MUTYH
